# TG(16:1(9Z)/20:0/20:0)[iso3]

Organism: Homo sapiens
Source: Harmonizome dataset HMDB Metabolites of Enzymes
Set type: metabolite
Association: protein-metabolite associations by manual literature curation
Measurement: association by literature curation

Genes (30):
APOC2 CEL CES1 CPT1A CPT1B CPT2 DGAT1 DGAT2 GPAT3 LIPA LIPC LIPE LIPF LIPG LPL MGLL MOGAT1 MOGAT2 MOGAT3 MTTP P4HB PLB1 PLIN4 PNLIP PNLIPRP1
PNLIPRP2 PNLIPRP3 PNPLA2 PNPLA3 PNPLA4

Link: http://www.hmdb.ca/metabolites/HMDB05427
